microRNA set: GO0019048 virus host interaction
Species: Homo sapiens
Database: miEAA, miRWalk GO mature

microRNAs (247):
hsa-miR-449b-5p, hsa-miR-328-3p, hsa-miR-505-3p, hsa-miR-675-5p, hsa-miR-148b-3p, hsa-miR-29b-3p, hsa-miR-27b-3p, hsa-miR-31-3p, hsa-miR-17-3p, hsa-miR-320b, hsa-miR-615-3p, hsa-miR-98-5p, hsa-miR-27a-3p, hsa-miR-375-3p, hsa-miR-342-5p, hsa-miR-199a-3p, hsa-miR-589-5p, hsa-miR-378a-3p, hsa-miR-19b-3p, hsa-miR-145-5p, hsa-miR-9-3p, hsa-miR-151a-5p, hsa-miR-941, hsa-miR-769-5p, hsa-miR-940,
hsa-miR-449a, hsa-miR-324-5p, hsa-miR-296-3p, hsa-miR-31-5p, hsa-miR-7-5p, hsa-miR-455-3p, hsa-miR-34c-5p, hsa-miR-100-5p, hsa-miR-93-3p, hsa-miR-2110, hsa-miR-15a-5p, hsa-miR-1226-3p, hsa-miR-605-5p, hsa-miR-30c-2-3p, hsa-miR-18a-5p, hsa-miR-30a-5p, hsa-miR-454-3p, hsa-miR-155-5p, hsa-miR-217-5p, hsa-miR-374b-5p, hsa-miR-26b-3p, hsa-miR-615-5p, hsa-miR-10b-5p, hsa-miR-373-3p, hsa-miR-181d-5p,
hsa-miR-26a-5p, hsa-miR-296-5p, hsa-miR-1180-3p, hsa-miR-3929, hsa-miR-18b-5p, hsa-miR-760, hsa-miR-221-3p, hsa-miR-19b-1-5p, hsa-miR-23a-3p, hsa-miR-210-3p, hsa-miR-182-5p, hsa-miR-146a-5p, hsa-miR-10a-5p, hsa-miR-99b-3p, hsa-miR-185-3p, hsa-miR-138-5p, hsa-miR-330-5p, hsa-miR-33a-5p, hsa-miR-1229-3p, hsa-miR-3200-3p, hsa-miR-877-5p, hsa-miR-17-5p, hsa-miR-199a-5p, hsa-miR-16-5p, hsa-miR-671-5p,
hsa-miR-376a-3p, hsa-let-7a-5p, hsa-miR-195-5p, hsa-miR-1250-5p, hsa-miR-23b-5p, hsa-miR-335-5p, hsa-let-7e-3p, hsa-miR-766-3p, hsa-miR-326, hsa-miR-433-3p, hsa-miR-483-5p, hsa-miR-935, hsa-miR-633, hsa-miR-126-3p, hsa-miR-337-3p, hsa-miR-652-3p, hsa-miR-421, hsa-miR-1285-3p, hsa-miR-200a-3p, hsa-miR-32-5p, hsa-miR-34a-5p, hsa-miR-598-3p, hsa-miR-99a-3p, hsa-miR-29a-3p, hsa-miR-186-5p,
hsa-miR-24-3p, hsa-miR-122-5p, hsa-miR-223-3p, hsa-miR-21-5p, hsa-miR-1296-5p, hsa-miR-222-3p, hsa-miR-19a-3p, hsa-miR-28-5p, hsa-miR-590-3p, hsa-miR-20b-5p, hsa-miR-140-5p, hsa-miR-22-5p, hsa-miR-512-3p, hsa-miR-181b-5p, hsa-miR-361-5p, hsa-miR-365a-3p, hsa-miR-106b-5p, hsa-miR-485-5p, hsa-miR-149-5p, hsa-miR-214-3p, hsa-miR-423-3p, hsa-miR-503-5p, hsa-miR-125b-5p, hsa-miR-769-3p, hsa-miR-92b-3p,
hsa-miR-30b-5p, hsa-miR-130b-5p, hsa-miR-1301-3p, hsa-miR-20a-5p, hsa-miR-548b-3p, hsa-miR-196a-5p, hsa-miR-191-5p, hsa-let-7e-5p, hsa-miR-99a-5p, hsa-miR-629-3p, hsa-miR-520e-3p, hsa-let-7i-5p, hsa-miR-218-5p, hsa-miR-148a-3p, hsa-miR-196b-5p, hsa-miR-424-5p, hsa-miR-30a-3p, hsa-miR-29b-2-5p, hsa-miR-183-5p, hsa-miR-93-5p, hsa-miR-16-1-3p, hsa-miR-193a-5p, hsa-miR-150-5p, hsa-miR-181c-5p, hsa-miR-216a-5p,
hsa-miR-130a-3p, hsa-miR-340-5p, hsa-miR-34b-5p, hsa-miR-193b-3p, hsa-miR-26b-5p, hsa-miR-197-3p, hsa-miR-205-5p, hsa-miR-455-5p, hsa-miR-1260b, hsa-miR-423-5p, hsa-miR-129-5p, hsa-miR-3198, hsa-miR-106b-3p, hsa-miR-744-5p, hsa-miR-30c-1-3p, hsa-miR-103a-3p, hsa-miR-129-2-3p, hsa-miR-212-3p, hsa-miR-146b-5p, hsa-miR-1307-3p, hsa-miR-500a-3p, hsa-miR-3605-3p, hsa-miR-133a-3p, hsa-miR-625-5p, hsa-miR-200b-3p,
hsa-miR-125a-5p, hsa-miR-450a-1-3p, hsa-miR-9-5p, hsa-miR-505-5p, hsa-miR-346, hsa-let-7b, hsa-miR-520b-3p, hsa-miR-30e-3p, hsa-miR-99b-5p, hsa-miR-203a-3p, hsa-miR-608, hsa-miR-29c-3p, hsa-miR-188-5p, hsa-miR-181a-5p, hsa-miR-215-5p, hsa-miR-339-5p, hsa-miR-133b, hsa-miR-30c-5p, hsa-miR-198, hsa-miR-128-3p, hsa-miR-380-5p, hsa-miR-374a-5p, hsa-let-7b-5p, hsa-miR-22-3p, hsa-miR-200c-3p,
hsa-miR-429, hsa-miR-204-5p, hsa-miR-320c, hsa-miR-877-3p, hsa-miR-92a-3p, hsa-miR-450a-5p, hsa-miR-101-3p, hsa-miR-25-3p, hsa-miR-143-3p, hsa-miR-132-3p, hsa-miR-1236-3p, hsa-miR-425-5p, hsa-miR-448, hsa-miR-106a-5p, hsa-miR-30d-5p, hsa-miR-331-3p, hsa-miR-137-3p, hsa-miR-4326, hsa-miR-324-3p, hsa-mir-31, hsa-miR-185-5p, hsa-miR-484, hsa-let-7c-5p, hsa-miR-96-5p, hsa-miR-342-3p,
hsa-miR-15b-5p, hsa-miR-18a-3p, hsa-miR-224-5p, hsa-miR-192-5p, hsa-miR-23b-3p, hsa-miR-130b-3p, hsa-miR-301a-3p, hsa-miR-107, hsa-miR-320a-3p, hsa-miR-1914-3p, hsa-miR-330-3p, hsa-miR-124-3p, hsa-miR-1-3p, hsa-miR-378a-5p, hsa-miR-504-5p, hsa-miR-142-3p, hsa-miR-612, hsa-miR-30e-5p, hsa-let-7f-5p, hsa-miR-141-3p, hsa-miR-744-3p, hsa-miR-194-5p
